# macrophage activation involved in immune response

Organism: Homo sapiens
Source: Gene Ontology annotations
Aspect: biological process
Evidence codes: IBA biological aspect of ancestor; IDA direct assay; IEA electronic annotation; IMP mutant phenotype; ISS sequence or structural similarity

A change in morphology and behavior of a macrophage resulting from exposure to a cytokine, chemokine, cellular ligand, or soluble factor, leading to the initiation or perpetuation of an immune response.

Genes annotated directly (8):
- LBP (lipopolysaccharide binding protein): involved in, IMP PMID:24120359; IBA; IEA; ISS PMID:2402637
- SYK (spleen associated tyrosine kinase): involved in, ISS; IBA; IEA
- IFI35 (interferon induced protein 35): involved in, IDA PMID:29038465; IEA
- IFNG (interferon gamma): involved in, IDA PMID:30634164
- SBNO2 (strawberry notch homolog 2): involved in, IMP PMID:18025162; IBA; IEA
- PLCG2 (phospholipase C gamma 2): involved in, ISS (occurs in macrophage; part of response to yeast); IEA
- NMI (N-myc and STAT interactor): involved in, IDA PMID:29038465; IEA
- DYSF (dysferlin): acts upstream of or within, IMP PMID:18276788 | involved in, IEA

Genes annotated directly: involved in, IEA (5):
HAVCR2, HMGB1, IL33, TNF, TYROBP

Further genes annotated to more specific terms (6):
- CX3CR1 (C-X3-C motif chemokine receptor 1)
- GRN (granulin precursor)
- IL1B (interleukin 1 beta)
- IL1R1 (interleukin 1 receptor type 1)
- IL1RAP (interleukin 1 receptor accessory protein)
- TREM2 (triggering receptor expressed on myeloid cells 2)

Identifier: GO:0002281
Synonyms: macrophage polarization involved in immune response
Parent terms: is a leukocyte activation involved in immune response; is a macrophage activation; part of myeloid cell activation involved in immune response
Child terms with annotated genes: microglial cell activation involved in immune response (8)
